Transcription factor: ZNF558 (zinc finger protein 558)
Species: Homo sapiens
Database: ChEA3 tissue library, endocrine glands
Content: genes co-expressed with the factor in samples of this tissue

Co-expressed genes (300):
DCD, RP11-407P2.1, AC012454.4, LRTM1, RPL21P13, RPL21P18, HNRNPA1P3, SLC60A2P1, CTD-3088G3.8, AL645728.1, TCAF2, TBR1, TP53AIP1, ST18, RP11-291L19.1, RP11-179A10.2, KRT26, ZNF835, CTD-2206N4.4, AP006285.1, AP006285.2, RPL7AP14, PIH1D2, ELMOD1, ZNF785,
RPS3AP46, CSMD1, KLF2P4, FAM76A, CCDC170, CAPN12, BEST1, DGCR5, RP11-713H12.1, COMMD1, RP5-1063M23.3, UGT1A4, TRAPPC4, SERPINB13, THEMIS, OR4L1, AC006499.6, KBTBD2, CTB-50L17.14, MTND2P31, CYP4F30P, KIRREL2, CDKL4, AKR1B10, AC005154.7,
ZNF699, KARS1P3, TREX1, CHAD, RP4-775C13.1, RP5-1121H13.1, ASMT, RHOXF2B, CCNI2, CCDC15, HOATZ, AC090498.1, CDIN1, RP11-613M5.2, AC009967.3, ATRIP, NAT16, RP11-2I17.1, MTCO1P11, ZNF85, DACT3, RPS6P20, RP11-577H5.5, LRRC37A5P, LSM6,
TMC2, RP11-730A19.5, PCDHB1, MX2, RP11-343C2.9, PPIL4, RASGRP4, ZNF362, PMP2, ARID3A, ZFP64, ZNF561, UPK3BL1, SIX3, SCN2B, GP5, NCDN, RP11-452N17.1, MED14, SLC6A14, ZNF577, SRPK3, RP11-267J23.1, BNIPL, PKD1L2,
MAST3, ALG9, GABRA3, CASK, CCDC32, ZNF333, VNN2, PRMT8, RP11-93O17.2, KIR3DX1, SMPD3, ZNF90P3, BRICD5, TTC19, CEP44, PCDHGA6, DAAM1, SOX11, TBP, NEK5, RND1, CNTNAP3B, NXNL2, CNOT11, MS4A2,
B3GNT7, ZNF286B, PTGR3, MSR1, SEZ6, ST20, ABCC6, BPIFB1, TTC7B, WDR31, SOX13, MYO15A, ABHD18, KIN, LRRC36, GLB1L3, ZNF419, GPR37L1, MRPS23, TMEM105, KARS1, IRAK4, ACAA2, SLC24A4, UBE2D4,
AP1S3, CRB1, PDE3B, EEF1AKMT3, SFXN5, TDRD12, RP11-483G21.3, AMER2, CCDC171, MED19, VIPR2, ZNF266, PEX26, C11orf98, FAM184B, GPR161, TMEM91, GTPBP8, PPP3CA, ZNF70, ZNF280B, TMEM78, PLAC8, CACNA1A, AC016582.2,
RP11-302B13.5, ANKRD44, CEACAM5, LRRK1, CACNG8, PLEKHA3, C16orf54, SMAD5, ZNF688, ANKDD1A, RP11-1348G14.1, INPP5F, RPL21P7, RGS16, CNR2, RP11-354K4.1, B3GALT1, ZNG1F, AC005251.3, MVB12A, ZNF528, EIF5AP2, UBE2Q2P1, EML6, ASAH2B,
CRABP2, FCHO1, RPGRIP1, RRAS, F2RL3, SNX15, PIP5KL1, AASS, RPS6KA6, TMEM106A, SCIN, MTND6P4, RIC8B, CCDC30, SLC35A5, AGBL5, GTF2IP7, NKX3-1, PLAG1, KCP, LAIR1, DPP6, COG8, PDCD6IPP2, LCMT2,
NEUROD1, ADRA1A, NDUFV3, RPGRIP1L, KRT42P, LRRN4CL, PGA3, DCUN1D3, RASGRP3, FANCD2, RP11-628J14.1, ZNF208, PDGFA, HS3ST1, USP27X, ZNF414, FAUP1, FBXL8, SLC30A7, PHACTR1, CROCCP2, DNMT3A, GTF2IRD2, ZNG1E, ERCC4,
PSG5, AGBL3, PRRT2, MTHFD2P1, BMPR1B, WDR3, KLLN, A2ML1, SKA1, EFNA1, EFR3B, RP11-44D5.1, SMIM7, C2CD3, NEUROD2, CLPX, OLAH, USP8, RNF152, GNAQ, KCNK6, MIOX, GABBR2, ANKRD54, ME2,
PAN3, CPB1, XPNPEP3, NABP1, MTND4LP30, RSRC1, CFAP68, LPAR4, ZNF554, AC022210.2, SHH, ADD2, ARRB1, PPM1N, APBA3, PRORSD1P, KCNJ3, DAND5, NOVA1, FGD5P1, FRMPD3, KBTBD12, MORC2, AC006509.7, RP11-154D6.2
